GO term: endoribonuclease activity, cleaving siRNA-paired mRNA
Species: Danio rerio
Database: Gene Ontology annotations
Description: Catalysis of the endonucleolytic cleavage of the mRNA in a double-stranded RNA molecule formed by the base pairing of an mRNA with an siRNA, yielding 5'-phosphomonoesters.
Identifier: GO:0070551
Parent terms: is a RNA endonuclease activity producing 5'-phosphomonoesters, hydrolytic mechanism
Aspect: molecular function
Evidence codes: IEA electronic annotation

Genes annotated directly (1):
- ago2 (argonaute RISC catalytic component 2): enables, IEA
